tRNA 3'-end processing
Candida dubliniensis CD36, Gene Ontology annotations

The process in which the 3' end of a pre-tRNA molecule is converted to that of a mature tRNA.

Identifier: GO:0042780
Synonyms: tRNA 3' processing
Parent terms: is a tRNA processing; is a RNA 3'-end processing
Child terms with annotated genes: mitochondrial tRNA 3'-end processing (1)
Aspect: biological process
Evidence codes: IEA electronic annotation

Genes annotated directly (1):
- RPC11 (DNA-directed RNA polymerase III core subunit): acts upstream of or within, IEA

Further genes annotated to more specific terms (1):
CD36_40920
